Gene set: Kidney disease
Species: Homo sapiens
Database: Enrichr library Jensen DISEASES
Set type: genes associated with a disease
Resource: http://diseases.jensenlab.org/

Genes (91):
BCAS3 CNKSR3 PIP5K1B SLC22A2 HCN1 TBX2 RGS14 SHROOM3 UNCX LPP PDZRN3 NRXN2 ELMO1 CALM2 DAB2 H3BQZ7 HLA-DQA1 COL8A1 TFAP2B SH3BP4 SLC2A9 UBE2Q2 GCNT1 ANXA9 STC1
ABCA4 CST4 TMEM171 MAF SASH1 GNAS GRIK2 CST1 PDILT LIMK2 SLC14A2 HORMAD2 SLC6A13 WDR72 HECTD4 RIN3 GCKR HLA-DQA2 PLA2R1 EPHA7 GATM CST2 NR5A2 MICB SVIP
DACH1 COX18 CST5 AUH UMOD WDR37 CEP89 ALDH2 AFG2B JAG1 RPS12 SYPL2 PCSK2 GAS2 NRG1 CPS1 ATXN2 CST3 RNASEH2C PKD2 CUBN RSPO3 PRKAG2 TFDP2 DHX35
TMEM60 STEAP1B GPATCH2 PAX8 VEGFA CFH UBE2E2 SLC34A1 TET3 PTPRM CST9 SLC7A9 PSMB8 CST8 NOTCH4 CPSF2
